Epidermal growth factor-like protein 7 (EGFL7)
Therapeutic Target Database, clinical trial target

Gene: EGFL7
Synonyms: ZNEU1; Vascular endothelial statin; VE-statin; UNQ187/PRO1449; NOTCH4-like protein; Multiple epidermal growth factor-like domains protein 7; Multiple epidermal growth factor-like domain protein 7; Multiple EGF-like domains protein 7; Multiple EGF-like domain protein 7; MEGF7; EGF-like protein 7
Class: Growth factor
Function: Inhibits platelet-derived growth factor (PDGF)-BB-induced smooth muscle cell migration and promotes endothelial cell adhesion to the extracellular matrix and angiogenesis. Regulates vascular tubulogenesis in vivo.

Drugs by highest clinical status
Phase 2: MEGF0444A (modulator)
Phase 1: Anti-EGFL7
Discontinued in Phase 2: RG7414 (modulator)
